Gene set: irritable
Species: Homo sapiens
Database: Harmonizome dataset GeneRIF Biological Term Annotations
Set type: biological term
Association: gene-biological term associations from literature-supported statements describing functions of genes
Measurement: association by literature curation

Genes (57):
- TPH1 (tryptophan hydroxylase 1)
- FOS (Fos proto-oncogene, AP-1 transcription factor subunit)
- KLB (klotho beta)
- LEP (leptin)
- LTA (lymphotoxin alpha)
- IL1RN (interleukin 1 receptor antagonist)
- ADIPOQ (adiponectin, C1Q and collagen domain containing)
- RUNX3 (RUNX family transcription factor 3)
- P2RX7 (purinergic receptor P2X 7)
- COMT (catechol-O-methyltransferase)
- IL6 (interleukin 6)
- HTR3E (5-hydroxytryptamine receptor 3E)
- F2RL3 (F2R like thrombin or trypsin receptor 3)
- TNF (tumor necrosis factor)
- RETN (resistin)
- CDH1 (cadherin 1)
- SCN5A (sodium voltage-gated channel alpha subunit 5)
- TLR9 (toll like receptor 9)
- TLR4 (toll like receptor 4)
- IL4 (interleukin 4)
- S100A1 (S100 calcium binding protein A1)
- MT-ATP8 (mitochondrially encoded ATP synthase 8)
- SLC6A4 (solute carrier family 6 member 4)
- PCDH15 (protocadherin related 15)
- CXCL8 (C-X-C motif chemokine ligand 8)
- MIR150 (microRNA 150)
- CHGA (chromogranin A)
- FGFR4 (fibroblast growth factor receptor 4)
- HTR2B (5-hydroxytryptamine receptor 2B)
- CDC42 (cell division cycle 42)
- CNR1 (cannabinoid receptor 1)
- GCG (glucagon)
- MLN (motilin)
- IL10 (interleukin 10)
- XIAP (X-linked inhibitor of apoptosis)
- CRHR1 (corticotropin releasing hormone receptor 1)
- TLR2 (toll like receptor 2)
- HTR3A (5-hydroxytryptamine receptor 3A)
- NXPH1 (neurexophilin 1)
- TNFRSF11B (TNF receptor superfamily member 11b)
- IL1B (interleukin 1 beta)
- NGF (nerve growth factor)
- TRPV1 (transient receptor potential cation channel subfamily V member 1)
- TPH2 (tryptophan hydroxylase 2)
- LCT (lactase)
- TNFSF15 (TNF superfamily member 15)
- MBL2 (mannose binding lectin 2)
- MIR342 (microRNA 342)
- GHRL (ghrelin and obestatin prepropeptide)
- TPSAB1 (tryptase alpha/beta 1)
- HTR2A (5-hydroxytryptamine receptor 2A)
- GNB3 (G protein subunit beta 3)
- BDNF (brain derived neurotrophic factor)
- MMP9 (matrix metallopeptidase 9)
- ADRA2A (adrenoceptor alpha 2A)
- MT-ATP6 (mitochondrially encoded ATP synthase 6)
- TGFB1 (transforming growth factor beta 1)
